Organism: Homo sapiens
Source: Enrichr library Rummagene signatures
Set type: gene sets mined from supplementary tables of open-access papers
Resource: https://rummagene.com/

Labelled up (585):
CDC16, CTRB1, PSMD2, ZC3H7A, NLGN3, DLK2, GRN, CYP2C19, EZHIP, ANXA2R, RDH10, TPTE, PPM1N, RTTN, PGA4, EYA1, MKS1, IPO4, TMEM164, IL11, GATM, IFI27L1, YBX3, HTR6, CDCA7,
QPRT, ACTRT3, PLA2G2D, KHDC4, HES7, APEX2, ELL3, ART5, SLC25A52, NIPAL4, ALDH3A1, ARMCX6, SMPDL3B, POM121L2, MTFR2, GMCL1, FNTB, BCL2A1, RPL7, GPR27, LAPTM4B, ANKRD33, FGF14, SDS, IGF2BP2,
HOXC11, CACNA1F, OSGEP, RETN, DXO, PLIN3, ARMH1, FAM131A, ESPL1, TTC9C, EIF3I, RPUSD4, VPREB3, EIF2B1, GRIP1, TRIM16L, RASL11A, EPHA5, TRIM27, MT2A, CCL22, PPP4C, OLFM4, NUP85, SNRPC,
PGA3, BRME1, OTOG, GLT1D1, TEKT5, PRPH, TRIP6, FAAP24, EFCAB5, SP8, PLPP5, MAPK7, NSG2, SLC8B1, PIM1, CHRNA7, RHO, SOHLH2, TFIP11, MINAR1, OTUB2, MAP1LC3B2, AHSA1, SYTL4, ALOXE3,
ESR2, EVX2, CEP43, GALK1, FAT3, KCND2, LDAF1, LRFN5, PHGDH, SLC15A4, TSLIG3C, PRTN3, PDE1A, RPL39L, CHEK2, IGSF23, SHISA2, CRB1, DRC5, CCNE1, PITRM1, SOX2, ASIC4, SPINK2, LYSET,
GEMIN2, PPP2CB, TGM3, STK39, MMP8, RFC2, LNP1, ZNF679, TRIM16, UQCRH, PLP1, CHURC1-FNTB, UROC1, PCDHA4, ERCC5, CWC25, MXD1, ZCCHC12, GDF15, AGBL1, TMEM253, ZCCHC18, WNK4, YPEL4, ALOX15B,
FTL, CCDC169-SOHLH2, DAXX, CD40LG, SLC26A11, HSPB1, ADCY10, RHOV, CCL20, PBDC1, MCM4, TCP11, NOP56, MYBPC2, TRIP10, OR13J1, SLC38A6, FCGR2C, SYCP2L, CYP3A5, HRH4, SLC25A51, ZNF735, OPRD1, LEPROTL1,
EPHA8, MSTN, CLMP, WDR46, RPL30, SKP2, NME2P1, CYP2D6, LRFN1, GPRC5A, TSEN34, PGA5, CDC45, FBXW10B, IRF7, CHGB, LOX, BPIFB1, MORF4L2, EIF1AD, SQOR, TRIP13, CATSPERG, LETM2, INTS10,
SSTR1, SLC7A11, WNT2B, ALX1, TIMCC, PDCD2L, CCNB1, CADM2, TRPC5OS, COPZ2, SIRT2, GSR, SYCE2, PRDX6, GPR179, PIWIL2, RPL23A, BLVRB, AP4M1, PHF24, LTK, FBXW10, IFT52, ABHD4, MRGBP,
RFC5, CCT6A, SLC35F2, DCST2, TSTD3P, IL27RA, CLN3, PVR, PPIL6, RNF149, SLC35A2, ANK2, CACNA2D2, PNRC1, UTP14C, GLRX, UGT2B17, ELFN1, RGSL1, NKPD1, NCMAP, DMBT1, NME1-NME2, GGTLC3, GYS2,
APC2, CYP2D7, ABCG5, PSMD3, BLOC1S3, CLIC1, SLC25A21, PIP5KL1, BBOF1, TEX15, HMGA1, NT5C3B, FCRLB, HPS3, TONSL, PWWP3B, LVRN, DBX2, TXNRD1, GGTLC1, ZNF880, CCDC74A, ROM1, GGT2P, ACAT2,
TFAP2A, CD101, NELFE, COL28A1, OSGIN2, RINL, CTRB2, FOXE3, ADAM11, STK26, KCNMB2, RPL19, MMP3, TPT1P8, SLC25A43, TPT1, STAT4, SOX3, XRCC6, MED17, IL20RA, POP1, PIP4P1, UGT2B28, CHI3L1,
ENKUR, TEX30, ABCG8, RNF112, SLAMF8, ZNF506, PRSS1, RPL22L1, PSD2, CFAP299, VEGFD, CCT2, CIB1, ARMCX2, SMPD2, SHOX2, LCT, TCP1, SLC25A37, SPSB2, GLTPD2, WDR91, ADAM7, CDC25B, MAGED1,
LRRC63, CHRFAM7A, FANCG, MOBP, GGT3P, OSCAR, CLEC10A, SKA3, OAZ3, NCR3, UGT2B15, SMS, RNPEP, CDK7, FBF1, NEK5, GATA4, HOXD13, MID1IP1, DDX27, ANKK1, RILP, ZIC4, TNMD, MT1X,
DSG1, ANKRD39, BABAM2, PARN, TSPAN12, PTGDS, HIF3A, KEL, UPP2, LGALS12, PRDM8, GPM6A, SLC35B2, H2AC4, TSPYL2, TDRD3, PROS1, LIPC, FRG2B, UBE2Z, EIF4A3, PRSS2, TSPAN6, TINCR, PCGF1,
SPDEF, CEBPB, TLX1, TFPI, NME2, GTF2H1, GPR19, PRSS3, NME4, SAT2, CARS1, APEX1, CCDC127, RHBDD3, RPL23, MAD2L1BP, IL36R, DEDD2, FRG2C, TLCD1, RPL3L, PCID2, PCDHA1, GIT2, ASPRV1,
PRDM12, NEB, DCT, JMJD6, CYP2C18, GJC2, ALAS2, TPBGL, ARMC12, RPL4, APOH, RDM1, QPCT, DSC3, RNASE3, HNF4G, EIF2B4, SLC61A1, RFC4, FTH1, ADAMDEC1, CDCA5, IGF2BP3, AAMP, CYP2C9,
SDF2, SDCBP, SDR9C7, SULT1B1, PTPRO, FRG2, VPS25, CACNA2D1, SNRPA1, OLFM2, GMCL2, NRBP1, POLR1C, UQCRHL, SRD5A2, TPK1, HROB, ABCC8, FCGR2B, CYP3A43, GLA, ZPR1, GSG1, OSBPL11, COPG1,
UGT2B7, POU2AF3, DUSP12, ILF2, NLRP9, PHEX, CORO1B, RCC1, APOA2, GGT1, DDX39A, SLC10A3, DAND5, S100A8, UBL4A, UFSP1, SACK1E, MRPS23, RBM24, DSCAML1, NIT1, MCM7, SETD6, SULT1E1, LURAP1L,
TUBB, LY6G5C, TMEM100, CCT3, PCDHA3, CHRNA10, C9, DBI, MAEL, EIF2B2, KLHL31, TRNAU1AP, MYO1G, CPLX4, MAP1LC3B, POLD3, WWOX, PRSS12, CLEC4D, CYP2S1, MBOAT4, CDH22, PSMB5, CACNA1G, IFI27L2,
RPS12, HMCES, FCGR2A, HAMP, CHEK1, TPTE2, SLC7A7, UGT2B11, HTATIP2, DQX1, AP2M1, ASIC1, UNG, PLP2, POGLUT2, SLIT1, RIPK2, KRT18, AREG, SLC9A9, RIC8A, SLC39A2, POLR2F, LEMD1, STPG2,
TAFA1, CCDC74B, ANKRD13A, UTP6, CHCT1, CSTB, UTP14A, CIAO1, PRSS27, POLR2H, PIR, MRPL18, KIAA0319, PROKR1, FAH, TAFA4, IFI27, MLX, KCNV1, INO80C, DPT, NUDT17, FZD2, POU4F1, CCNA1,
GPC6, C8G, FKBPL, ZNF722, TM2D2, GGTLC2, G6PD, ST18, CDC6, SYBU, H2AC8, PHF23, SRSF12, CCHCR1, HAS3, DEPDC7, CLDN15, PGAP2, ZNF486, DCHS2, PRSS3P2, SRPX2, TAF1D, TMEM150A, SLC1A5,
NFE2, UGT2B4, SSRP1, CAMKMT, UGT2B10, GTF2E2, ITPKA, ENPP1, RNASE2, DKC1

Set: PMC8885846-NIHMS1759641-supplement-Supplementary Tables.xlsx-Supplementary Table 3 UP genes-ENSEMBL
Study: PMC8885846
